Organism: Drosophila melanogaster
Source: Gene Ontology annotations
Aspect: biological process
Evidence codes: IGI genetic interaction; IMP mutant phenotype

Genes annotated directly (8):
- 5-HT2A (5-hydroxytryptamine (serotonin) receptor 2A): involved in, IMP PMID:23817146
- CrebB (Cyclic-AMP response element binding protein B): involved in, IGI with sNPF-R PMID:22876196
- foxo (forkhead box, sub-group O): involved in, IGI with mnb PMID:22876196; IMP PMID:22876196
- Galphas (G protein alpha subunit s): involved in, IGI with sNPF-R PMID:22876196
- mnb (minibrain): involved in, IMP PMID:22876196
- Pka-R1 (Protein kinase, cAMP-dependent, regulatory subunit type 1): involved in, IGI with sNPF-R PMID:22876196; IMP PMID:22876196
- Sirt1 (Sirtuin 1): involved in, IGI with mnb PMID:22876196; IMP PMID:22876196
- sNPF-R (short neuropeptide F receptor): involved in, IMP PMID:22876196

GO term: positive regulation of feeding behavior
Any process that activates or increases the frequency, rate or extent of feeding behavior.
Identifier: GO:2000253
Synonyms: positive regulation of behavioral response to food; positive regulation of behavioural response to food; positive regulation of feeding behaviour
Parent terms: is a positive regulation of behavior; is a regulation of feeding behavior
Regulates: positively regulates feeding behavior
